aminophospholipid flippase activity
Mus musculus, Gene Ontology annotations

Enables the transfer of aminophospholipids from the exoplasmic to the cytosolic leaflet of a membrane, using energy from the hydrolysis of ATP. Aminophospholipids contain phosphoric acid as a mono- or diester and an amino (NH2) group.

Identifier: GO:0015247
Parent terms: is a flippase activity
Child terms with annotated genes: phosphatidylserine flippase activity (5)
Aspect: molecular function
Evidence codes: IDA direct assay; IEA electronic annotation; IMP mutant phenotype; ISO sequence orthology

Genes annotated directly (4):
- Atp8a2 (ATPase, aminophospholipid transporter-like, class I, type 8A, member 2): enables, IMP PMID:22912588
- Atp8b1 (ATPase, class I, type 8B, member 1): enables, IDA PMID:20510206; IEA
- Cdc50a (cell division cycle 50 P4-ATPase accessory subunit A): enables, IEA; ISO
- Cdc50b (cell division cycle 50 P4-ATPase accessory subunit B): enables, IEA; ISO

Further genes annotated to more specific terms (3):
- Atp11a (ATPase, class VI, type 11A)
- Atp11c (ATPase, class VI, type 11C)
- Atp8a1 (ATPase phospholipid transporting 8A1)
